Organism: Homo sapiens
Source: Blood transcription modules (Li and others, 2014)

Genes (36):
- CELSR1 (cadherin EGF LAG seven-pass G-type receptor 1)
- FCMR (Fc mu receptor)
- HHEX (hematopoietically expressed homeobox)
- CD24 (CD24 molecule)
- HLA-DQA1 (major histocompatibility complex, class II, DQ alpha 1)
- FCRLA (Fc receptor like A)
- TBC1D9 (TBC1 domain family member 9)
- LOC90925
- LOC652493
- PAWR (pro-apoptotic WT1 regulator)
- CDK14 (cyclin dependent kinase 14)
- LOC642838
- TPD52 (tumor protein D52)
- FCRL3 (Fc receptor like 3)
- MEF2C (myocyte enhancer factor 2C)
- IGHA1 (immunoglobulin heavy constant alpha 1)
- VPREB3 (V-set pre-B cell surrogate light chain 3)
- CD69 (CD69 molecule)
- LOC642424
- IGH (immunoglobulin heavy locus)
- IGK (immunoglobulin kappa locus)
- IGL (immunoglobulin lambda locus)
- PNOC (prepronociceptin)
- ALOX5 (arachidonate 5-lipoxygenase)
- LOC284749
- FAM30A (family with sequence similarity 30 member A)
- BTK (Bruton tyrosine kinase)
- IGHD (immunoglobulin heavy constant delta)
- IGLV1-44 (immunoglobulin lambda variable 1-44)
- FCRL5 (Fc receptor like 5)
- HLA-DOA (major histocompatibility complex, class II, DO alpha)
- IGKC (immunoglobulin kappa constant)
- CD180 (CD180 molecule)
- FCGR2B (Fc gamma receptor IIb)
- DENND5B (DENN domain containing 5B)
- LOC100130100

Module: enriched in B cells (III) (M47.2)
